PECAPJ34CLONEC12
Homo sapiens, Harmonizome dataset CCLE Cell Line Gene Expression Profiles

disease: carcinoma, basosquamous cell (Cell Line Ontology, CLO_0008408)

Set type: cell line
Association: gene-cell line associations by differential expression of gene across cell lines
Measurement: gene expression by microarray

High expression (230):
TCHH, CCDC38, SLC35G3, CCNK, FAU, EIF1AD, EFHD2, SACK1F, IL1RN, SPMAP1, FIBP, HNRNPL, ZNRD2, KRT31, STYX, AMDHD1, CERS3, TSBP1, TMPRSS11D, TGM1, SLIRP, FETUB, DNAJC17, PPP1R14C, MRPL11,
LY6D, SACK1C, KRT6B, HAS3, SPATA33, PLEKHG3, BRMS1, CCDC85C, BNC1, PCNX3, BAG5, DRC11, IL36G, STARD5, KRT14, HES5, HOMEZ, ZNF410, KAT5, PKP1, C14orf119, CDCA4, HAUS2, BANF1, MRPL52,
SF3B2, TP53AIP1, CDCA5, PC, RAD51B, CAPN1, CREG2, KRT6C, EIF4A3, UPP1, RELA, RALBP1, CLMB, TOX4, KCNK10, SERPINB4, EMC9, PRRG4, FEM1B, NDUFS8, FGFBP1, APOBEC3A, FBXO36, CDKL1, BICD2,
ARL2, HSPA1B, C6orf62, DDX24, DPF2, THBD, NAA30, PRMT5-AS1, LRAT, PSMG3, FOXE1, AAGAB, SPRR1A, LUZP1, DPP3, ATXN3, GBP6, EIF2S1, MRPL21, SPRR1B, GSDMC, IRF9, SART1, NRG4, GSTP1,
RBP1, MIDEAS, IFI27L2, IPPK, BDKRB2, AUNIP, TOP6BL, SDK2, CSTA, FABP4, RTP4, PPP1R13B, PEF1, TM2D3, MT1X, KRTDAP, ARSI, PML, NKX2-8, CLDN8, GLTP, ZNF385A, ATP6V1G1, GJB2, PPP4R4,
CLCA2, RYR1, HSPA2, DAAM1, FCF1, NAPG, SNW1, PYGL, EIF2AK2, LCE3D, ERO1A, GJB6, IL36RN, PSMB6, AP5B1, KDM2A, SPRR2C, TMEM41A, ACKR3, IQCH, NOS1, PCYT1A, MRPL49, YIF1A, MAP3K11,
WHAMM, GAST, SERPINB13, EGR1, KRT6A, CST8, CLCA4, FZD10, RHOD, RAP2B, EIF5, AHNAK2, PTPN2, TRHR, MAPK6, RNF141, AIMP2, KRT15, IL20, ZNF503-AS1, SIVA1, FBXO34, SPRR2A, ALOX12, SOX15,
KLK13, OSTF1, RNF31, ABITRAM, HOMER2, CSNK1G1, THSD4, GRHL2, SERPINB3, LSG1, TMEM134, RTP3, ZNF750, SLC39A2, PTBP3, MAP2K1, RPN1, DAB2IP, CBLC, TBCCD1, WNT4, EMC4, ZBTB7C-AS2, EHHADH, U2SURP,
DTD2, MESD, ETV7, TTC23, LOC100506731, CALML3, TRIM7, SENP5, HEATR9, COPS2, LYLDT1, WDR31, CFAP251, CELSR1, NRARP, TBC1D23, DUOX2, GANC, CYP7B1, P3H2, JADE2, NCBP2, RAB14, IFI27, PTGFRN,
SLC12A6, LOC400940, DLK2, ATG2A, BTBD7

Low expression (244):
LOC100507562, TRIM24, ZNF136, ZNF800, ZNF767P, ABHD18, GK, PPBPP2, TADA3, HTR3C, PCCA, PIGP, ZNF783, SETD4, MAN2A2, BLTP1, NDUFAF3, SMG9, ALG8, ZBTB49, TRIM54, CENATAC, SMARCAD1, SH2B1, CST2,
TMEM198B, ZNF44, NXPH2, ZCCHC12, TRIM27, ATP11C, TMX4, MCM3AP, ACAT1, ELMOD2, ING4, ZNF384, ZNF468, APOOL, ITFG2, TTC3, SLC25A25, PRP4K, ZNF212, HMBOX1, ZNF91, CRBN, ZNF611, LOC340107, IP6K2,
GAL3ST3, HAGH, ACTL8, RANBP9, UCKL1, WDR6, ARAP1, ANKS3, OCIAD1, GATD3, PABPC4L, CLEC4F, ZNF692, FUS, REPIN1, MZF1, CUL1, RRN3P3, CAPN10, LRRC3, ZNF444, NECAB3, POLR2B, QDPR, TP53TG5,
CCDC66, SGSM3, TAS2R16, ZNF160, SLC4A2, TRBV24-1, CCNI, FAM8A1, PRG3, SPIN3, NUMA1, MAS1L, C2CD2L, CD160, HKDC1, RASSF1, TMEM120B, SPIN4, RFX5, ANKRD45, TMTC4, OR10A4, ZSCAN26, TPH1, TMEM161B,
SCN4A, CMTM1, HAP1, CYB561D2, IL25, RBPJ, ZNF276, RAB24, ZNF600, UFC1, NOX4, DMTF1, PRR34, SLC2A11, FAM193A, PCNT, TRAPPC8, BKGD, ORMDL3, MXD4, PRM3, SEC13, SLC13A5, INPPL1, ZNF621,
GIPR, LINC03040, MFSD8, CPPED1, ARCN1, NPRL2, PNKP, LAMP5, SLC22A13, ZNF614, ATXN2L, AKAP17A, CDK5, ENTPD4, SLC22A11, CLEC4M, ETNK1, LPIN2, ZDHHC2, DYNC2I1, CALCOCO1, KCTD17, MCUR1, AKT2, RAPGEF2,
ERVK13-1, CYP1B1-AS1, CELF4, SIGLEC17P, SIGLEC1, PTPRJ, SAXO5, LCN1, LOC643201, ORAI2, ZNF775, ZNF248, CYTH2, GAK, ZIM2, IP6K1, TCL1B, SLC9A5, DCP1A, WDR19, NISCH, ZKSCAN4, EEF1E1, LCORL, STMP1,
INTS4, GNB3, SSR2, LOC100129917, CGGBP1, ALG13, ABHD1, TMEM165, TMEM129, RNF123, SVIP, ZNF573, CCDC90B, GLCCI1, HM13, DPY19L3, TLE6, GOLGA7, RSAD1, CCNE1, APOC1P1, ROCK1, GRM4, NUDT17, C1QTNF3,
SMIM20, KMT2A, SLC38A3, POLR3D, CREM, ZNF420, LINC00851, UNC5C, ZNF777, CEP295, LRIG1, KRABD1, SLC25A45, P2RY6, FAM222A, PLA2G2E, CD99L2, ZNF607, TMEM259, TMEM135, CETN3, GXYLT1, TEX22, CTNS, GPAA1,
ZNF83, KIAA1549, FHIP2B, CDKN2B-AS1, EBF4, PLXNA3, CACNG7, LYSMD3, LINC00862, GET1, CAPN7, GPR171, USO1, NGLY1, RCHY1, TRPC4AP, XCR1, SCAP, TMEM14C
